GO term: nucleus (part 6 of 9)
Species: Arabidopsis thaliana
Database: Gene Ontology annotations
Description: A membrane-bounded organelle of eukaryotic cells in which chromosomes are housed and replicated. In most cells, the nucleus contains all of the cell's chromosomes except the organellar chromosomes, and is the site of RNA synthesis and processing. In some species, or in specialized cell types, RNA metabolism or DNA replication may be absent.
Identifier: GO:0005634
Synonyms: cell nucleus
Parent terms: is a intracellular membrane-bounded organelle
Child terms with annotated genes: nuclear envelope (172); nuclear microtubule (12); nuclear lumen (1101); germ cell nucleus (6); megasporocyte nucleus (9); primary endosperm nucleus (1); generative cell nucleus (3); microsporocyte nucleus (1); nuclear protein-containing complex (917)
Aspect: cellular component
Evidence codes: EXP inferred from experiment; HDA high-throughput direct assay; IBA biological aspect of ancestor; IC inferred by curator; IDA direct assay; IEA electronic annotation; IMP mutant phenotype; IPI physical interaction; ISM sequence model; ISS sequence or structural similarity; NAS non-traceable author statement; TAS traceable author statement

Genes annotated directly, continued:
- UBP10 (ubiquitin-specific protease 10): located in, IDA PMID:36371501; ISM
- DUF9: is active in, IBA | located in, IDA PMID:19795213; IEA; ISM
- RAV1: is active in, IBA | located in, HDA PMID:15610358; IEA; ISM
- mtACP2: located in, HDA PMID:28887381
- NIMIN-3: is active in, IBA | located in, EXP PMID:11442055; IEA; ISM
- AT3G55650: located in, IDA PMID:39367257
- UBQ12 (ubiquitin 12): is active in, IBA | located in, HDA PMID:28887381; IEA
- AT4G16355: located in, IPI with MED19A PMID:28400491
- ABI1: located in, IDA PMID:18298671; IEA
- MYB305: is active in, IBA | located in, IDA PMID:35631794; IEA; ISM
- ATH1: is active in, IBA | located in, IDA PMID:19175771; IEA; ISM
- CDKB1;1: is active in, IBA | located in, IDA PMID:20018602; IDA PMID:20675570; IEA; ISM
- AT2G02160: is active in, IBA | located in, IDA PMID:26858286; ISM
- GAS41: is active in, IBA | located in, IDA; IPI with AT2G47210 PMID:25849764; IEA; ISS PMID:10913114
- AT1G56190: located in, HDA PMID:28887381
- DNMT2: is active in, IBA | located in, IDA PMID:20331964; IEA; ISM
- RS40: located in, EXP PMID:24146632; EXP PMID:26227967; IEA; ISM
- AT2G17975: located in, IDA PMID:28174577; ISM
- PARP2 (poly(ADP-ribose) polymerase): located in, IDA PMID:9778846; IEA; ISM
- BOP2: is active in, IBA | located in, IDA PMID:15805484; IEA; ISM
- ARGOS: is active in, IBA | located in, IDA PMID:12953103; IEA
- FBL17: located in, IDA PMID:25944099; IEA
- GAMMA CA2 (gamma carbonic anhydrase 2): located in, HDA PMID:28887381
- JAL34: located in, HDA PMID:14617066; ISM
- ROP1: located in, HDA PMID:15469496
- RR1: is active in, IBA | located in, IDA PMID:11135105; IEA
- AT3G47550: located in, IDA PMID:21443605
- NIP5;1: located in, IDA PMID:39367257
- WRKY12: is active in, IBA | located in, IDA PMID:21135241; IEA; ISM
- AT4G27880: located in, IPI with RD21A PMID:32453812; ISM
- TMN7: located in, IDA PMID:20681974
- ILR3: is active in, IBA | located in, IDA PMID:25452667; IEA; ISM
- CGA1: is active in, IBA | located in, IMP PMID:22811435; IEA; ISM
- AT1G27461: located in, IDA; IDA PMID:36083579
- ALDH3H1 (aldehyde dehydrogenase 3H1): located in, HDA PMID:28887381
- AT2G46690: located in, IDA; IDA PMID:33777065; IEA
- PAPP2C: located in, IDA PMID:18564962; HDA PMID:28887381; IEA
- TCL2: is active in, IBA | located in, IDA PMID:22168948; IEA; ISM
- AT1G61620 (phosphoinositide binding protein): is active in, IBA | located in, EXP PMID:24838976; IEA; ISM
- H2AXA: is active in, IBA | located in, IDA PMID:17785529; IEA; ISM
- AT1G27090: located in, HDA PMID:28887381
- bZIP68: is active in, IBA | located in, IDA PMID:18315949; IEA; ISM
- NAC012: is active in, IBA | located in, IDA PMID:17114348; EXP PMID:18952777; IDA PMID:21124849; IEA; 1 more
- FIB: located in, HDA PMID:14617066
- AT3G48080: located in, NAS PMID:22072959; IEA; ISM
- AT1G62820: located in, HDA PMID:14617066; HDA PMID:28887381; ISM
- AT5G02420: is active in, IBA | located in, IDA PMID:17098811; IEA; ISM
- SAE1A: located in, IDA PMID:23482370; IEA; ISM
- AGL21: is active in, IBA | located in, IDA PMID:16581911; IEA; ISM
- EMB3003: located in, HDA PMID:28887381
- MYB69: is active in, IBA | located in, IDA PMID:18952777; IEA; ISM
- SPX4: located in, IDA PMID:31262954; ISM
- AT4G02450: is active in, IBA | located in, IDA PMID:26163704; IEA
- NLA: located in, IDA PMID:17355433; IDA PMID:24122828; EXP PMID:30374089; IEA
- ROS4: located in, EXP PMID:22700931; IDA PMID:22733760; EXP PMID:24920332; EXP PMID:25002145; 2 more
- RABE1b: located in, HDA PMID:14617066
- CAB3: located in, HDA PMID:28887381
- AT5G07710: located in, EXP PMID:25081480; IEA; ISM
- AT4G13530: located in, IDA PMID:41977687; ISM
- TPR5: is active in, IDA PMID:40026265 | located in, IDA PMID:40015274
- AT1G31870: located in, IDA PMID:30720904
- LSM3A: located in, IDA PMID:23221597; HDA PMID:28887381; IEA; ISM
- HEN4: is active in, IBA | located in, IDA PMID:12530963; IEA; ISM
- BZR1: is active in, IBA | located in, IDA PMID:11970900; IEA; ISM
- AT3G58210: located in, IDA; ISM
- AT5G53260: is active in, IBA | located in, EXP PMID:25005920; IEA; ISM
- HYD1: located in, HDA PMID:28887381
- AT2G33510: located in, IDA PMID:39838097; ISM
- LAF1: is active in, IBA | located in, IDA PMID:11581165; IDA PMID:19482971; IEA; ISM
- AT5G20000: located in, TAS PMID:11742986; IEA
- PCFS4: located in, IDA PMID:18298670; IEA; ISM
- LDL1: is active in, IBA | located in, IDA PMID:18835563; IDA PMID:21690391; IEA
- PIL5 (phytochrome interacting factor 3-like 5): is active in, IBA | located in, EXP PMID:15448264; IDA PMID:15486102; IDA PMID:16359394; IEA; 1 more
- SAUR36: located in, HDA PMID:21908688
- MTR4 (RNA helicase, ATP-dependent, SK12/DOB1 protein): located in, IDA PMID:21682783; ISM
- BPC1: is active in, IBA | located in, IDA PMID:14731261; IEA; ISM
- AT4G17620: is active in, IBA | located in, EXP PMID:30949699; IEA
- AT5G63370: is active in, IBA | located in, IDA PMID:23404887; IEA; ISM
- DRIP1: is active in, IBA | located in, IDA PMID:18552202; IEA; ISM
- AT1G02740 (MRG family protein): located in, IDA PMID:25183522; IEA; ISM
- AT1G75230: is active in, IBA | located in, HDA PMID:15610358; ISM
- AT3G54360: located in, IDA PMID:24285797; IEA; ISM
- PTB1: is active in, IBA | located in, HDA PMID:15610358; IDA PMID:20735772; IEA; ISM
- AT3G07590: located in, IDA PMID:26842463; IEA; ISM
- SBT4.12: located in, HDA PMID:15610358
- GPX8: located in, IDA PMID:22773682; HDA PMID:28887381
- EDL3: is active in, IBA | located in, IDA PMID:21831845
- ETFALPHA (electron transfer flavoprotein alpha): located in, HDA PMID:28887381
- AT1G21610: is active in, IBA | located in, IDA PMID:25086063; IEA; ISM
- TCP15 (TCP family transcription factor): is active in, IBA | located in, EXP PMID:29250092; IEA; ISM
- AT1G72740: is active in, IBA | located in, HDA PMID:15610358; IEA; ISM
- KIPK (KCBP-interacting protein kinase): is active in, IBA | located in, IDA PMID:16973627; IEA
- NIH: located in, IDA PMID:10471743; IEA; ISM
- SPL10: is active in, IBA | located in, IDA PMID:29354153; IEA; ISM
- ASP4: located in, HDA PMID:28887381
- AT5G16470: located in, IDA PMID:24151292; IEA
- PKL: is active in, IBA | located in, IDA PMID:16359393; EXP PMID:19245862; IEA; ISM
- DRH1: located in, EXP PMID:19245862; IDA PMID:30576513; IEA; ISM
- BBD1: is active in, IBA | located in, IDA PMID:33805821; IEA
- SHM6: located in, IDA PMID:35947902
- SLY1: located in, IDA PMID:15155881; IEA; ISM
- AT3G57480: located in, IDA PMID:29194659; ISM
- ARP1: is active in, IBA | located in, IDA PMID:23040517; IEA
- SGT1A: is active in, IBA | located in, HDA PMID:14617066; ISM
- NAC13: is active in, IBA | located in, IDA PMID:21443605; IDA PMID:24045019; IEA; ISM
- SAC3A: is active in, IBA | located in, IDA PMID:19843313; IEA; ISM
- AT2G44340: is active in, IBA | located in, IDA PMID:29771466; ISS; IEA
- AT3G48480: is active in, IDA PMID:38641663; IBA | located in, IEA; ISM
- AT1G61660: is active in, IBA | located in, IDA PMID:25827016; IEA; ISM
- HST: is active in, IBA | located in, IDA PMID:12620976; IEA
- AT1G30670: is active in, IBA | located in, HDA PMID:14617066; IEA; ISM
- AT1G44830: is active in, IBA | located in, IDA PMID:27445230; IEA; ISM
- BOA: is active in, IBA | located in, IDA PMID:21447790; IEA; ISM
- AT1G12310: located in, HDA PMID:14617066; ISM
- APL (Homeodomain-like superfamily protein): is active in, IBA | located in, IDA PMID:14614507; IEA
- IDD14: is active in, IBA | located in, IDA PMID:16581911; EXP PMID:21556057; IDA PMID:24039602; IEA; 1 more
- LOS2: located in, IDA PMID:12032082; IDA PMID:34791448; IEA
- EIN2 (NRAMP metal ion transporter family protein): located in, EXP PMID:22936567; EXP PMID:23070300; EXP PMID:23132950; EXP PMID:25822663; 4 more
- DEG1: located in, HDA PMID:14617066; ISM
- NAR1: located in, IDA PMID:23639116; IEA; ISM
- NDPK2 (nucleoside diphosphate kinase 2): located in, IDA PMID:10358052
- BRM: is active in, IBA | located in, IDA PMID:15371304; EXP PMID:19245862; EXP PMID:27111034; IPI PMID:36471048; 2 more
- ING1: is active in, IBA | located in, IDA PMID:19154204; IEA; ISM
- BHLH32: is active in, IBA | located in, IDA PMID:17376028; IDA PMID:20220754; IEA; ISM
- IPT3: located in, IDA PMID:18184738
- PEP: is active in, IBA | located in, IDA PMID:19576878; IEA; ISM
- SNRK2-8: located in, IDA PMID:20375108; IEA
- AT1G25375 (Metallo-hydrolase/oxidoreductase superfamily protein): located in, HDA PMID:28887381
- AT3G46080: located in, IDA PMID:30315167; IEA; ISM
- AT1G41880: located in, HDA PMID:28887381
- AT1G64760: located in, HDA PMID:28887381
- RING1B: located in, IDA PMID:19097900; IEA; ISM
- AT3G27360: is active in, IBA | located in, EXP PMID:25086063; IDA PMID:27207857; IEA; ISM
- NUFIP: located in, IDA PMID:21261762
- RGLG2 (RING domain ligase2): is active in, IBA | located in, IDA PMID:22095047; IEA; ISM
- AT4G08910 (homeobox protein): located in, IDA PMID:39838097
- SSP4: located in, IDA PMID:20513350; IEA; ISM
- AT1G42700: located in, HDA PMID:14617066; ISM
- DUF7: is active in, IBA | located in, IDA PMID:19795213; IDA PMID:26538092; IEA; ISM
- SUVH4: located in, IDA PMID:41136675; IEA; ISM
- TOPP6: is active in, IBA | located in, EXP PMID:19329567; IEA
- CPK24 (calcium-dependent protein kinase 24): is active in, IBA | located in, IDA PMID:23449501
- AT1G76600: located in, HDA PMID:15610358; ISM
- CAM1: located in, HDA PMID:14617066; ISM
- AT3G22235: located in, IDA PMID:29272523; IEA; ISM
- AT1G54320: located in, HDA PMID:28887381
- CHB3: located in, IPI PMID:36471048; IEA; ISM
- CYTC-1: located in, HDA PMID:28887381
- AT3G25790: is active in, IBA | located in, EXP PMID:25723764; IEA; ISM
- AT5G24240: is active in, IBA | located in, IDA PMID:25879253
- MYB65: is active in, IBA | located in, TAS PMID:11743113; IEA; ISM
- PUR ALPHA-1: is active in, IBA | located in, EXP PMID:19245862; IEA; ISM
- RR21: is active in, IBA | located in, IDA PMID:40693165; IEA; ISM
- JAL33: located in, HDA PMID:14617066
- MOS4: located in, IDA PMID:17575050; EXP PMID:29588169; IEA; ISM
- AT4G11990: located in, IDA PMID:31097675; IDA PMID:32235723; ISM
- SWN (SET domain-containing protein): is active in, IBA | located in, IDA PMID:16924116; EXP PMID:35394700; IEA; ISM
- KNAT7: is active in, IBA | located in, IDA PMID:18952777; IEA; ISM
- MAT3: located in, IDA PMID:27482079
- VIP1 (VIRE2-interacting protein 1): is active in, IBA | located in, IMP PMID:15108305; IDA PMID:15824315; EXP PMID:17947581; IDA PMID:22452852; 5 more
- AT5G51110: located in, IDA PMID:25616872; IEA
- ENOC: located in, IDA PMID:19223001; IEA
- AT1G58684: located in, HDA PMID:28887381
- FASS (tonneau 2 (TON2)): located in, HDA PMID:15469496; ISM
- RBP45A: located in, IEA; ISS PMID:11105760
- AT4G25320: is active in, IBA | located in, IDA PMID:23335615; IEA; ISM
- AT3G20510: located in, HDA PMID:15610358
- HCD1: located in, IDA PMID:18657232; IEA
- IPK2BETA: is active in, IBA | located in, IDA PMID:12566584; IEA; ISM
- UCH1: located in, IDA PMID:17559514; EXP PMID:22951400; IEA; ISM
- AT5G65130: is active in, IBA | located in, IC PMID:9192694; IEA; ISM
- GRF4: is active in, IBA | located in, IEA; ISM; ISS PMID:12974814
- DWA2: located in, IDA PMID:20525848; IEA
- TLP18.3: located in, HDA PMID:28887381
- GRL: is active in, IDA PMID:36797349 | located in, IDA PMID:23613272
- NF-YA4: located in, HDA PMID:15610358; IEA; ISM
- TDP1: is active in, IBA | located in, EXP PMID:20876339; IDA PMID:22214184; IEA
- AT1G55160: located in, HDA PMID:28887381
- AT1G30020: located in, IDA PMID:34202673
- AT3G11100: is active in, IBA | located in, HDA PMID:14617066; IDA PMID:26571494; IDA PMID:27694846; IEA; 1 more
- AT5G20430: is active in, IBA | located in, HDA PMID:15469496; IEA
- NAKR1: located in, IDA PMID:21193571; EXP PMID:27255839; IEA
- LOG4: is active in, IBA | located in, IDA PMID:19837870; IEA; ISM
- Iqd4: located in, IDA PMID:28115582; IEA; ISM
- SERK2: located in, HDA PMID:28887381
- RBP47B: located in, ISS; IEA; ISM; ISS PMID:11105760
- Hop2: located in, HDA PMID:28887381; IEA
- AT1G67310: is active in, IBA | located in, IDA PMID:19245862; IEA; ISM
- NSL1: located in, HDA PMID:28887381; ISM
- RD19 (Papain family cysteine protease): located in, IDA PMID:18708476; IEA
- DPB: is active in, IBA | located in, IDA PMID:11891240; IEA; ISM
- FLK: is active in, IBA | located in, IDA PMID:15310842; IEA
- MAC3B: is active in, IPI with ERF13 PMID:38366565 | located in, EXP PMID:19629177; ISS; IEA; ISM
- AT3G15010: is active in, IBA | located in, IDA PMID:18705666; IEA
- AT5G28900: located in, HDA PMID:15610358; IEA; ISM
- AT2G43140: is active in, IBA | located in, IDA PMID:26625868; IEA; ISM
- FBR12: located in, IDA PMID:18633122; EXP PMID:24163315; HDA PMID:28887381; IEA; 1 more
- AT5G35910: located in, IDA PMID:18285452; IEA; ISM
- U11/U12-31K: located in, IDA PMID:21148817; IEA; ISM
- TDF1: is active in, IBA | located in, IDA PMID:18397379; IEA; ISM
- AT1G54440: located in, IDA PMID:18285452; IEA; ISM
- IQD1: located in, IDA PMID:15960618; IDA PMID:23204523; EXP PMID:28115582; IEA
- PDF2: located in, IDA PMID:24989044; ISS; IEA; ISM | is active in, IBA
- AT1G21680: located in, HDA PMID:28887381
- AT1G31040: is active in, IBA | located in, IDA PMID:29949656
- ARF6: is active in, IBA | located in, IDA PMID:21831209; IEA; ISM
- AT4G38900: is active in, IBA | located in, IDA PMID:25093810; IEA; ISM
- AT1G51730: located in, HDA PMID:28887381
- FBA6 (Aldolase superfamily protein): located in, EXP PMID:21782461; IEA
- CPSF73-II: is active in, IBA | located in, IDA PMID:16897494; IDA PMID:19573236; IEA; ISM
- RPS4: located in, IDA PMID:17997306; EXP PMID:22158818; EXP PMID:22454454; IEA
- MPK12: is active in, IBA | located in, IDA PMID:19000167; IEA; ISM
- MOS11: is active in, IBA | located in, IDA PMID:21203492; ISM
- AT1G61690: located in, HDA PMID:28887381; ISM
- AT3G06590: is active in, IBA | located in, IDA PMID:24009530; IEA; ISM
- CDKE;1: is active in, IBA | located in, IDA PMID:23229550; IEA; ISM
- FBH4: is active in, IBA | located in, IDA PMID:33963081; IEA; ISM
- SEC3B: located in, HDA PMID:28887381
- AT4G16830: is active in, IBA | located in, HDA PMID:15610358; ISS; IEA
- XBAT31: is active in, IBA | located in, IDA PMID:38870009; ISM
- SKIP5: located in, IDA PMID:40083064
- PBP1: located in, HDA PMID:14617066; ISM
- AARE: located in, IDA PMID:22398639; IEA
- FUG1: located in, HDA PMID:28887381
- AT3G27250: located in, IDA PMID:28857190; ISM
- DOT2: located in, IDA PMID:19000164; IEA; ISM
- U2AF35B: located in, IDA PMID:16407443; ISM
- MYB73: is active in, IBA | located in, IDA PMID:23809151; IEA; ISM
- PPX2: is active in, IBA | located in, IDA PMID:28678890
- AT5G40680: is active in, IBA | located in, IDA PMID:21119043; IEA
- ROPGEF11: located in, IDA PMID:20551316; ISM
- AT1G47400: located in, IDA PMID:30323182
- ATS9 (non-ATPase subunit 9): located in, TAS PMID:11742986; HDA PMID:28887381
- ROS3: is active in, IBA | located in, IDA PMID:18815596; IEA; ISM
- AT2G19400: is active in, IDA PMID:33215783 | located in, ISM
- LINC1: located in, IDA PMID:17873096; IEA
- AT2G41060: located in, IDA PMID:18705666; IEA
- VAB3: located in, HDA PMID:28887381
- BZIP53: is active in, IBA | located in, IDA PMID:16810321; IEA; ISM
- RPT4A: located in, TAS PMID:11742986; IEA
- AT4G03290: located in, HDA PMID:14617066; ISM
- ESP: is active in, IBA | located in, IDA PMID:17369373; IEA; ISM
- LATE: is active in, IBA | located in, IDA PMID:21771123; IEA; ISM
- AT2G04845: located in, EXP PMID:32633465; IEA
- AT5G36925 (uncharacterized protein): located in, IDA PMID:21443605
- EIF2: located in, HDA PMID:14617066; HDA PMID:15610358
- SRT2: located in, IDA PMID:20573705; IEA
- PPC1: located in, HDA PMID:28887381
- AT5G53570: located in, EXP PMID:24505423; IEA
- RHL2: located in, IDA PMID:12401175; IEA; ISM
- AT1G44542: located in, HDA PMID:28887381
- LOS1: located in, HDA PMID:28887381
- MPK3: is active in, IBA | located in, EXP PMID:15500467; EXP PMID:31235876; IEA; ISM
- HDA9: located in, IDA PMID:28663238; IEA; ISM
- AT1G54850: is active in, IBA | located in, IDA PMID:37662299; IEA; ISM
- ZF2: is active in, IBA | located in, IDA PMID:15333755; IEA; ISM; ISS PMID:10806347
- PGK1: located in, HDA PMID:14617066
- WSIP2: is active in, IBA | located in, IDA PMID:25035403; IEA
- AT5G05800 (Myb/SANT-like DNA-binding domain protein): is active in, IDA PMID:25707794 | located in, EXP PMID:25707794; IEA; ISM
- SMB: is active in, IBA | located in, IDA PMID:19081078; IEA; ISM
- TFIIB (transcription factor IIB): is active in, IBA | located in, IDA PMID:23547107; IEA; ISM
- ROXY1: is active in, IBA | located in, IDA PMID:19218396; IDA PMID:20805327; IDA PMID:21960138; IEA
- AT1G48610: located in, HDA PMID:28887381; IEA; ISM
- AT1G19720: located in, HDA PMID:15610358
- ESE1: is active in, IBA | located in, TAS PMID:10715325; TAS PMID:9687012; IEA; ISM
- CIPK3: located in, HDA PMID:15610358
- BEH1: is active in, IBA | located in, IDA PMID:37926922; ISM
- AT4G12790: located in, IDA PMID:31552063
- AT5G21960: is active in, IBA | located in, HDA PMID:14617066; IEA; ISM
- AT3G21770: located in, HDA PMID:15610358
- AtCDC48B: is active in, IBA | located in, EXP PMID:19245862; IEA
- AT1G10585: located in, IDA PMID:21443605; IEA; ISM
- LBD29: is active in, IBA | located in, IDA PMID:17259263; ISM
- ATRBP45C: located in, IEA; ISS PMID:11105760
- AT1G62020: located in, HDA PMID:28887381
- AT2G22610: located in, IDA PMID:31950166; ISM
- AIL6: is active in, IBA | located in, IC PMID:10948255; IEA; ISM
- SMG7: located in, IDA PMID:22974464; ISM
- AT1G23180: located in, HDA PMID:28887381
- AT3G24870 (Helicase/SANT-associated, DNA binding protein): located in, IDA; IEA; ISM
- ELF7: located in, IDA PMID:20363855; IEA; ISM
- AT5G11310 (Pentatricopeptide repeat (PPR) superfamily protein): located in, IDA PMID:25005137
- AT2G44410: located in, IDA PMID:24255109; ISM
- bZIP52: located in, IDA PMID:33430325; IEA; ISM
- CSP3: is active in, IBA | located in, IDA PMID:19556243; IEA; ISM
- DWF5 (Ergosterol biosynthesis ERG4/ERG24 family): located in, HDA PMID:28887381; ISM
- FRS12: located in, IDA PMID:38346986; IEA; ISM
- ARLA1C: located in, HDA PMID:15610358
- TOPP8 (Calcineurin-like metallo-phosphoesterase superfamily protein): is active in, IBA | located in, EXP PMID:19329567; IDA PMID:29991535; IEA
- RLP4: located in, IDA
- NUC: is active in, IBA | located in, EXP PMID:21265895; IDA PMID:25929516; IDA PMID:26494755; IEA; 1 more
- HRS1: is active in, IBA | located in, EXP PMID:25723764; IEA; ISM
- VIM2: located in, IDA PMID:18704160; IEA; ISM
- AtSPO22: located in, EXP PMID:17530928; EXP PMID:18348867; IEA
- PPD1: is active in, IBA | located in, IDA PMID:27048938; IEA; ISM
- AT1G50380: located in, HDA PMID:28887381
- HLS1: located in, IDA PMID:37823521
- ARP7: is active in, IBA | located in, IDA PMID:12609034; EXP PMID:15063870; EXP PMID:16040647; IPI PMID:36471048; 1 more
- VIP3: located in, IDA PMID:20363855; EXP PMID:21571540; EXP PMID:22511887; IEA
- eEF-1Bb1: located in, HDA PMID:28887381
- GBF4: is active in, IBA | located in, IDA PMID:9193069; IEA; ISM
- RBE: is active in, IBA | located in, IDA PMID:14681191; IEA; ISM
- PMI1: located in, HDA PMID:28887381
- AFP1: is active in, IBA | located in, TAS PMID:12569131; IEA; ISM
- RPN10: is active in, IBA | located in, TAS PMID:11742986
- NGA3: is active in, IBA | located in, IDA PMID:34586419; IEA; ISM
- AT1G11780 (oxidoreductase, 2OG-Fe(II) oxygenase family protein): located in, IDA PMID:38432357; IEA; ISM
- AT5G60980: located in, IDA PMID:28229965; IEA
- COR47: located in, HDA PMID:28887381; ISM
- EXO70D2: located in, IDA PMID:19895414
- DDL (SMAD/FHA domain-containing protein): is active in, IBA | located in, IDA PMID:16679419; IEA; ISM
- NINJA: is active in, IBA | located in, IDA PMID:20360743; IDA PMID:29991485; IEA; ISM
- GRP2B: is active in, IBA | located in, IDA PMID:21282328; IEA
- MYB23: is active in, IBA | located in, IDA PMID:19395683; IEA; ISM
- IQD22: located in, EXP PMID:28115582; IEA; ISM
- DUF5: located in, IDA PMID:19795213; IEA
- CYP79F1: located in, HDA PMID:28887381
- AT2G21045: located in, IDA PMID:25099865
- AT3G63230: is active in, IBA | located in, IDA PMID:29945970; IEA; ISM
- AT1G68360: is active in, IBA | located in, IDA PMID:25640859; ISS; IEA
- DRM2 (domains rearranged methyltransferase 2): is active in, IBA | located in, IEA; ISM; ISS PMID:10781108
- ERF4: is active in, IBA | located in, TAS PMID:10715325; IC PMID:11487705; IEA; ISM
- ASY1: located in, EXP PMID:12186950; IEA
- AT1G29500: located in, HDA PMID:15610358
- PDIL1-5: located in, HDA PMID:28887381
- NIA2: located in, HDA PMID:28887381
- ESM1: located in, HDA PMID:14617066
- NPR1 (regulatory protein (NPR1)): is active in, IBA | located in, IDA PMID:10662863; IDA PMID:11148282; EXP PMID:12837250; NAS PMID:17172357; 4 more
- TUA2: located in, HDA PMID:28887381; ISM
- AT2G38630: located in, IDA PMID:34686037
- OXS2: located in, IDA PMID:21829164; IDA PMID:31889067; ISM
- RBP47C: located in, ISS; IEA; ISS PMID:11105760
- AT5G62930: located in, IDA PMID:34621289; ISM
- AT4G11940: is active in, IBA | located in, IDA PMID:25689861
- AT1G79160: located in, IDA PMID:39838097
- AT1G09200: is active in, IBA | located in, EXP PMID:25086063; IDA PMID:27207857; IEA; ISM
- EMB2757: located in, IDA PMID:22345493; IDA PMID:22411811; IEA; ISM
- RCD1: is active in, IBA | located in, IDA PMID:17023541; ISM; ISS PMID:11018516
- DREB26: is active in, IBA | located in, IDA PMID:21069430; IEA; ISM
- MYB81: is active in, IBA | located in, IDA PMID:31610057; IEA; ISM
- MYB63: located in, IDA PMID:19122102; IEA; ISM
- MBF1B: is active in, IBA | located in, HDA PMID:15610358; ISM
- PFL: located in, HDA PMID:28887381
- ZYP1b: is active in, IBA | located in, HDA PMID:28887381; IEA
- AT3G60090: is active in, IBA | located in, IDA PMID:29771466; ISM
- AL7: is active in, IBA | located in, IDA PMID:19154204; IEA; ISM
- IBR5: is active in, IBA | located in, IDA PMID:19000167; IDA PMID:31505781; IEA; ISM
- RING1A: located in, IDA PMID:19097900; IEA; ISM
- PP2A-1: is active in, IBA | located in, IDA PMID:22404109
- LCL1: located in, EXP PMID:17363273; IDA PMID:19218364; IEA; ISM
- SRR1: is active in, IBA | located in, IDA PMID:12533513; IEA; ISM
- ERF53: is active in, IBA | located in, HDA PMID:15610358; IDA PMID:22095047; IEA; ISM
- MYB20: is active in, IBA | located in, IDA PMID:18952777; IDA PMID:23660402; IEA; ISM
- MYB64: is active in, IBA | located in, EXP PMID:24068955; IEA; ISM
- AT2G18490: located in, IDA PMID:26970019; ISM
- AT1G01080: located in, HDA PMID:14617066
- RHD6: is active in, IBA | located in, EXP PMID:17556585; EXP PMID:31988260; IEA; ISM
- AT1G52380: located in, IDA PMID:41206590; IEA; ISM
- DIM1A: located in, IDA PMID:19929881; EXP PMID:22829145; IEA; ISM
- AT1G72270: located in, IDA PMID:27470001; IDA PMID:27934869; ISM
- CDC48: is active in, IBA | located in, IDA PMID:8521820; IEA
- NAC6: is active in, IBA | located in, IDA PMID:16359384; IDA PMID:23459204; EXP PMID:30374089; IEA; 1 more
- PCL1: is active in, IBA | located in, IDA PMID:16164597; IDA PMID:21753751; IEA; ISM
- PRK: located in, HDA PMID:28887381
- AT3G05150: located in, IDA PMID:16581911; ISM
- EXT-like: located in, IDA PMID:25010425; IEA; ISM
- PAR1: is active in, IBA | located in, IDA PMID:17948056; IEA
- TGA3: is active in, IBA | located in, IDA PMID:21960138; IEA; ISM
- TT1: is active in, IBA | located in, IDA PMID:11782451; TAS PMID:11782451; IDA PMID:20541552; EXP PMID:21477081; 2 more
- AT4G38810: located in, IDA PMID:31699848; ISM
- PAPS2: is active in, IBA | located in, IDA PMID:15297145; IDA PMID:19956626; ISS; IEA; 1 more
- AT5G12410: is active in, IBA | located in, IDA PMID:30576513; ISM
- AT2G33735: is active in, IBA | located in, IDA PMID:24728648
- CPK33: is active in, IBA | located in, EXP PMID:25661797; IEA
- TGA1 (bZIP transcription factor family protein): is active in, IBA | located in, IDA PMID:35524409; IEA; ISM
- AT2G04865: is active in, IBA | located in, IDA PMID:24635680; IEA; ISM
- ESR1: is active in, IBA | located in, IDA PMID:18771931; IDA PMID:19369397; IEA; ISM
- CPL1: located in, IDA PMID:15388846; EXP PMID:23874224; EXP PMID:24146632; EXP PMID:24303021; 3 more
- PP2C74: located in, HDA PMID:15610358
- AT3G23880: located in, HDA PMID:14617066
- AT1G47370: is active in, IBA | located in, IDA PMID:28137883
- RAB18: located in, HDA PMID:28887381
- AT5G21900: colocalizes with, IDA PMID:30466592 | located in, ISM
- nPAP: is active in, IBA | located in, IDA PMID:15297145; IDA PMID:19956626; IEA; ISM
- c-NAD-MDH1: located in, HDA PMID:14617066
- AT5G55210: located in, IPI PMID:36471048; ISM
- ARP8: located in, TAS PMID:11891255
- AT1G70340: is active in, IDA PMID:38079222 | located in, EXP PMID:29133465; IEA
- AT3G23300: located in, HDA PMID:14617066
- IAA14: is active in, IBA | located in, IDA PMID:11862947; IEA; ISM
- AT2G25650: is active in, IBA | located in, EXP PMID:18162594; IEA; ISM
- ATPI4K ALPHA: located in, HDA PMID:28887381
- UBL5: is active in, IBA | located in, IDA PMID:31730612
- AT1G68670: is active in, IBA | located in, IDA PMID:27016098; IEA
- AT5G40270: is active in, IBA | located in, IDA PMID:31792148
- INO: is active in, IBA | located in, IDA PMID:12183380; IEA; ISM
- AGO2 (Argonaute family protein): is active in, IBA | located in, IDA PMID:27762650; HDA PMID:28887381
- ARPC1B: located in, HDA PMID:15469496
- NF-YB13: located in, HDA PMID:14617066; IEA; ISM
- ACBP6: located in, HDA PMID:28887381; ISM
- RAP2.11: is active in, IBA | located in, IDA PMID:16581911; IEA; ISM
- AT3G23700: located in, HDA PMID:14617066
- WRKY4: is active in, IBA | located in, IDA PMID:18570649; IEA; ISM
- BBX31: is active in, IBA | located in, ISM; ISS PMID:27015278
- TOPP3: is active in, IBA | located in, HDA PMID:15610358; EXP PMID:19329567; IEA
- ERF73: is active in, IBA | located in, IDA PMID:20113439; EXP PMID:24728113; IEA; ISM
- AT4G16430: is active in, IBA | located in, IDA PMID:23935516; IDA PMID:38750356; IEA; ISM
- LSU2: is active in, IBA | located in, IDA PMID:36769138; ISM
- SAC52: located in, EXP PMID:19112492; IDA PMID:23886624; IEA
- AtMT4a: located in, IDA PMID:22014117; IEA
- IAR3: located in, HDA PMID:28887381
- AT1G61980: located in, HDA PMID:14617066
- AT3G27490: located in, IDA PMID:26611158; ISM
- Phox2 (Octicosapeptide/Phox/Bem1p (PB1) domain-containing protein / tetratricopeptide repeat (TPR)-containing protein): located in, HDA PMID:28887381; ISM
- AT5G20700: located in, IDA PMID:29945970; IEA
- NUC-L1 (nucleolin like 1): is active in, IBA | located in, HDA PMID:28887381
- AT1G62480: located in, HDA PMID:28887381; ISM
- KNAT4: is active in, IBA | located in, IDA PMID:16463096; IEA; ISM
- AHP5: is active in, IBA | located in, IDA PMID:17122069; IDA PMID:18642946; IEA
- emb1220: located in, IDA PMID:25684655; IEA; ISM
- PAB1: located in, HDA PMID:28887381; IEA | is active in, IBA
- EMB2816: located in, IDA PMID:23221597; IEA; ISM
- AT5G18650: is active in, IBA | located in, IDA PMID:23403577; IDA PMID:32788299; IEA; ISM
- AT5G64170: is active in, IBA | located in, IDA PMID:23818596; EXP PMID:25012192; IEA; ISM
- NERD: located in, IDA PMID:22940247; IEA; ISM
- HTA2: is active in, IBA | located in, IDA PMID:17662028; IEA; ISM
- PLDALPHA2: located in, HDA PMID:28887381
- AT5G60390: located in, HDA PMID:15610358
- CML43: is active in, IDA PMID:24102643
- PRH75: located in, IDA PMID:9121476; IEA; ISM
- AT1G29310: located in, HDA PMID:28887381
- SUA: is active in, IBA | located in, IDA PMID:20525852; IEA; ISM
- WRKY27: is active in, IBA | located in, IDA PMID:18702671; IEA; ISM
- STH: is active in, IBA | located in, EXP PMID:23624715; IEA; ISM
- PYL7 (PYR1-like 7): is active in, IBA | located in, IPI with GenBank:AJ277743 PMID:19889877; ISS; IEA; ISM
- AT2G44670 (senescence-associated family protein (DUF581)): is active in, IBA | located in, IDA PMID:24600465; IDA PMID:29945970; IEA
- AT1G54220 (Dihydrolipoamide acetyltransferase, long form protein): located in, HDA PMID:28887381
- PHR1: located in, IDA PMID:11511543; IEA; ISM
- AGO1: is active in, IBA | located in, IDA PMID:17442570; IDA PMID:22247253; HDA PMID:28887381
- AT1G50450: located in, HDA PMID:28887381
- TGH: is active in, IBA | located in, IDA PMID:16024589; ISM
- AT2G21420: located in, IDA PMID:31699847; ISM
- SAG101: located in, IDA PMID:16040633; IMP PMID:16040633; IDA PMID:22072959; NAS PMID:22072959; 2 more
- SCL3 (scarecrow-like 3): is active in, IBA | located in, IDA PMID:17081979; IEA; ISM
- AGL20: is active in, IBA | located in, IDA PMID:18466303; IDA PMID:31540691; IEA; ISM
- AT1G69360: is active in, IDA PMID:40295864
- CLF (SET domain-containing protein): is active in, IBA | located in, IDA PMID:17881378; IDA PMID:20647345; EXP PMID:35394700; IEA; 1 more
- AT1G80940: located in, IDA PMID:40780176; ISM
- LSP1: located in, HDA PMID:15610358
- TCTP: located in, HDA PMID:14617066
- MC5: located in, IDA PMID:37759555
- AT5G11240: located in, IDA PMID:27443795; ISM
- PREP2: located in, HDA PMID:28887381
- FIP1: located in, HDA PMID:28887381
- BZIP17: is active in, IBA | located in, IDA PMID:17662035; EXP PMID:20876872; IEA; ISM
- AT3G42660: located in, IDA PMID:28428341; IEA
- BTF3: located in, HDA PMID:28887381; ISM
- AT1G17610: located in, EXP PMID:23651299; IEA
- SUVH1: located in, IDA PMID:11691919; IEA; ISM
- CYCA1;1: is active in, IBA | located in, IDA PMID:20018602; ISM
- MEE14: is active in, IBA | located in, IDA PMID:26462908; IEA; ISM
- HEN1: is active in, IBA | located in, IDA PMID:17442570; IEA
- AT1G71730: located in, IC PMID:17151888; IEA
- THO1 (nuclear matrix protein-like protein): located in, IDA PMID:22035198; IDA PMID:27329222; IEA; ISM
- BMY2: is active in, IBA | located in, IDA PMID:21487098
- AT4G19200: located in, IDA PMID:32859078
- AT4G26170: is active in, IBA | located in, IDA PMID:17991462; IEA
- RSL4: is active in, IBA | located in, EXP PMID:20139979; EXP PMID:27251390; IEA; ISM
- AT5G66240: located in, IDA PMID:26940493; IEA
- DAZ2: located in, EXP PMID:24876252; IEA; ISM
